Organism: Rattus norvegicus
Source: Gene Ontology annotations
Aspect: molecular function
Evidence codes: IBA biological aspect of ancestor; IDA direct assay; IEA electronic annotation; ISO sequence orthology; ISS sequence or structural similarity

Genes annotated directly (13):
- Hemk2: enables, ISO
- Prmt9: enables, IBA
- Prdm13 (PR/SET domain 13): enables, ISO
- Prmt7: enables, IBA
- Ntmt1 (N-terminal Xaa-Pro-Lys N-methyltransferase 1): enables, ISS; ISO
- Prmt3: enables, IBA
- Kmt2c: enables, ISO
- Prmt1: enables, IDA PMID:8663146; IBA; ISO
- Setmar: enables, IEA; IBA
- Prmt6: enables, IBA; IEA; ISO
- Prmt2: enables, IBA; IEA; ISO
- Kmt5b: enables, ISS; IEA; ISO
- Carm1: enables, ISS; IEA; ISO

Genes annotated directly: enables, IEA (20):
Ash1l Ehmt1 Ehmt2 ENSRNOG00000063631 Ezh1 Kmt5al1 LOC120093070 LOC120093163 Nsd3 Prdm2 Prdm6 Prdm9 Setd2 Setd4 Setd6 Setdb1 Setdb2 Smyd2 Smyd3 Suv39h2

Genes annotated directly: enables, IEA; ISO (8):
- Dot1l
- Ezh2 (enhancer of zeste 2 polycomb repressive complex 2 subunit)
- Kmt5a
- Nsd1 (nuclear receptor binding SET domain protein 1)
- Nsd2 (nuclear receptor binding SET domain protein 2)
- Prdm8 (PR/SET domain 8)
- Setd7
- Suv39h1

Further genes annotated to more specific terms (22):
Fbl Kmt2b Kdm6b Setbp1 Tp53bp1 Mettl23 Setd1b Kmt2a Setd5 Prmt8 Prmt5 Smyd1 Fbll1 Setd1a Setd3 Prdm16 Mecom Wdr5 Jarid2 Kmt5c Smyd5 Kmt2d

GO term: histone methyltransferase activity
Catalysis of the reaction: S-adenosyl-L-methionine + histone = S-adenosyl-L-homocysteine + methyl-histone. Histone methylation generally occurs on either an arginine or a lysine residue.
Identifier: GO:0042054
Synonyms: histone methylase activity; histone N-methyltransferase activity
Parent terms: is a protein methyltransferase activity; is a histone modifying activity
Child terms with annotated genes: histone H1 methyltransferase activity (1); histone H3 methyltransferase activity (45); histone H4 methyltransferase activity (18); histone H2A methyltransferase activity (4)
